GO term: signal peptidase complex
Species: Drosophila melanogaster
Database: Gene Ontology annotations
Description: A protein complex that is located in the endoplasmic reticulum membrane and cleaves the signal sequence from precursor proteins following their transport out of the cytoplasmic space.
Identifier: GO:0005787
Parent terms: is a membrane protein complex; is a endoplasmic reticulum protein-containing complex; is a serine-type endopeptidase complex; part of endoplasmic reticulum membrane
Aspect: cellular component
Evidence codes: IBA biological aspect of ancestor; IEA electronic annotation; ISS sequence or structural similarity; NAS non-traceable author statement

Genes annotated directly (4):
- Spase22-23 (Spase 22/23-subunit): part of, NAS PMID:23573290; IEA; IBA
- Spase25 (Spase 25-subunit): part of, NAS PMID:23573290; IEA; IBA
- Spase12 (Spase 12-subunit): part of, NAS PMID:23573290; IEA; IBA
- twr (twisted bristles roughened eye): part of, NAS PMID:23573290; ISS; IBA; IEA
